Organism: Homo sapiens
Source: Harmonizome dataset DISEASES Text-mining Gene-Disease Association Evidence Scores
Set type: disease
Association: gene-disease associations from automated text-mining of biomedical literature
Measurement: association by text-mining

Genes (234):
ZFP42, FUT4, HOXA1, EPB41L4A, AFP, TESK1, APRT, NCOA3, FN1, EDF1, CLDN24, TSKS, AP2A1, HOXA3, CYP26A1, RBP2, CTNNA2, EMB, HOXB5, FGF4, NID1, MAGEA8, HLA-E, TRO, C11orf58,
LGALS7, RNF26, EVX2, SAP18, RARS1, TROAP, NANOG, AZU1, PLG, SUZ12, KDM5A, ARHGEF4, FUT9, HOXA5, ARHGEF3, RARB, SOX2, PKNOX1, BTG4, IGHV3-30, HOXD12, WNT2B, PHC1, DES, DDX4,
DIXDC1, RASIP1, RBBP7, FGF1, TTC12, GPC4, CRABP2, GBX2, SLK, ALPG, ALPP, ALPL, NUMA1, VEZF1, FOS, BCL2L10, GPC6, MAGEB2, PPP1CC, GLB1, WNT8A, RPL34, FKBP9, ST8SIA4, FKBP7,
UTY, BMP2, YY1, FKBP3, STX3, WNT8B, HLA-B, FZD1, EMP3, RHAG, FZD2, FKBP6, MAP2, LAMB1, KLF10, IFNLR1, GRIK2, RARG, STRA8, HOXB6, FOXN3, ARHGEF9, MECOM, KDM1A, DEFB104B,
HLA-A, PPP1CA, TIE1, THRA, PGK1, GATA4, HOXB3, HOXB1, PDP1, FZD8, CRIPTO, JUN, FKBP2, WNT9B, NR2C2, ENPP2, PARP1, DVL3, MALL, ASCL1, POU4F2, APEH, MNX1, GANC, GPC5,
FUCA1, MYC, CRABP1, CDH6, CDC27, PAPSS1, GRIN2C, STX4, FKBP10, GFAP, RGS1, PTN, FGF5, RRAS, MGAT5, LIF, TRDN, RAN, H4C6, H4C9, H4C5, H4C12, H4C11, H4C4, H4C8,
H4C1, H4C15, H4C3, H4C2, H4C14, GRIK4, H4C13, H4C16, GJD2, HOXB4, CREG1, PARG, ELAVL2, GAS1, GPI, NEUROD1, TEK, RARA, TSPY1, GPC1, NCAN, SRGN, PIWIL1, FSCN1, RUNX1,
TF, REST, H2AC20, H2AC19, H2AC18, MFRP, NR3C1, CASP3, HPRT1, WNT11, TSPY3, TSPY10, PPP1CB, TAF8, COL10A1, NES, H2AC4, H2AC8, TP53, POU5F1B, SOX1, ENO2, DNMT3B, CPT1A, CGB3,
CGB8, KIT, FKBP5, DCX, CALM3, SLC3A2, CALM2, CALM1, PVALB, DCN, EREG, TNFSF8, HRAS, SERPINB1, SRPX2, WNT2, TNFRSF10A, DHDH, THBD, LRBA, ACOT7, FGF2, GJA4, APH1A, POU5F1,
BMP4, B2M, WNT10A, IHH, FES, B3GAT2, PREP, PPP4C, LRPAP1

Set: mixed germ cell cancer
A germ cell cancer that occurs in many forms. (Human Disease Ontology, DOID_3306)
